phosphatidylinositol-3,4-bisphosphate 4-phosphatase activity (GO:0016316)
Homo sapiens, miEAA, GO Annotations indirect mature

microRNAs (11):
hsa-miR-1301-3p hsa-miR-181a-5p hsa-miR-222-3p hsa-miR-23b-3p hsa-miR-3127-5p hsa-miR-3613-3p hsa-miR-421 hsa-miR-520a-5p hsa-miR-525-5p hsa-miR-765 hsa-miR-877-5p
